Compound: cephradine
Species: Homo sapiens
Database: DSigDB
Evidence: text mining of abstracts

Genes named with it (1):
- KSR1 (kinase suppressor of ras 1): PMID 24114385, 20956885, 20065048, 21501041, 20622506, 23176286
